Gene set: positive regulation of type i interferon-mediated signaling pathway
Species: Homo sapiens
Database: Harmonizome dataset GO Biological Process Annotations
Description: Any process that increases the rate, frequency or extent of a type I interferon-mediated signaling pathway. A type I interferon-mediated signaling pathway is the series of molecular events generated as a consequence of a type I interferon binding to a cell surface receptor. (Gene Ontology, GO_0060340)
Link: http://amigo.geneontology.org/amigo/term/GO:0060340
Set type: biological process
Association: gene-biological process associations from curated gene annotations
Measurement: association by literature curation

Genes (8):
- FADD (Fas associated via death domain)
- IRF3 (interferon regulatory factor 3)
- IRF7 (interferon regulatory factor 7)
- LSM14A (LSM14A mRNA processing body assembly factor)
- MAVS (mitochondrial antiviral signaling protein)
- NLRC5 (NLR family CARD domain containing 5)
- WNT5A (Wnt family member 5A)
- ZBP1 (Z-DNA binding protein 1)
